Gene list: PMC10209342-mmc9.xlsx-LFQ Sh2 Abundance Down-LFQ Sh2 Proteins Decreased In Abundance Used For Venn Diagrams
Species: Homo sapiens
Database: Enrichr library Rummagene signatures
Study: PMC10209342
Set type: gene sets mined from supplementary tables of open-access papers
Resource: https://rummagene.com/

Labelled down (19):
- RAP2C (RAP2C, member of RAS oncogene family)
- MTMR10 (myotubularin related protein 10)
- WDR62 (WD repeat domain 62)
- ALDH1A1 (aldehyde dehydrogenase 1 family member A1)
- VPS41 (VPS41 subunit of HOPS complex)
- RABGGTB (Rab geranylgeranyltransferase subunit beta)
- ANXA10 (annexin A10)
- ELOVL1 (ELOVL fatty acid elongase 1)
- RNASEH2A (ribonuclease H2 subunit A)
- TSPAN8 (tetraspanin 8)
- MOSPD2 (motile sperm domain containing 2)
- MRPS6 (mitochondrial ribosomal protein S6)
- DAZAP1 (DAZ associated protein 1)
- TBC1D2 (TBC1 domain family member 2)
- SACK1H (scaffolding CK1 anchoring protein H)
- ANKS1A (ankyrin repeat and sterile alpha motif domain containing 1A)
- DCUN1D5 (defective in cullin neddylation 1 domain containing 5)
- UBE2C (ubiquitin conjugating enzyme E2 C)
- JAGN1 (jagunal vesicle mediated transporter 1)
